channel inhibitor activity
Homo sapiens, Gene Ontology annotations

Binds to and stops, prevents, or reduces the activity of a channel.

Identifier: GO:0016248
Parent terms: is a channel regulator activity; is a transporter inhibitor activity
Child terms with annotated genes: ion channel inhibitor activity (46)
Aspect: molecular function
Evidence codes: IDA direct assay

Genes annotated directly (2):
- BCL2 (BCL2 apoptosis regulator): enables, IDA PMID:9219694
- NEDD4 (NEDD4 E3 ubiquitin protein ligase): enables, IDA (has input SCNN1A) PMID:10642508

Further genes annotated to more specific terms (45):
- PCSK9 (proprotein convertase subtilisin/kexin type 9)
- CAV1 (caveolin 1)
- LAMP2 (lysosome associated membrane protein 2)
- PHPT1 (phosphohistidine phosphatase 1)
- COMMD1 (copper metabolism domain containing 1)
- NEDD4L (NEDD4 like E3 ubiquitin protein ligase)
- DDI2 (DDI proteasomal shuttling factor 2)
- STX1A (syntaxin 1A)
- AMBP (alpha-1-microglobulin/bikunin precursor)
- STOML3 (stomatin like 3)
- ITPR1 (inositol 1,4,5-trisphosphate receptor type 1)
- RACK1 (receptor for activated C kinase 1)
- SCN3B (sodium voltage-gated channel beta subunit 3)
- ANKRD36C (ankyrin repeat domain 36C)
- WNK4 (WNK lysine deficient protein kinase 4)
- PRKACG (protein kinase cAMP-activated catalytic subunit gamma)
- KCNE4 (potassium voltage-gated channel subfamily E regulatory subunit 4)
- WWP2 (WW domain containing E3 ubiquitin protein ligase 2)
- SLC30A1 (solute carrier family 30 member 1)
- CFTR (CF transmembrane conductance regulator)
- NHERF4 (NHERF family PDZ scaffold protein 4)
- PRKACB (protein kinase cAMP-activated catalytic subunit beta)
- STOML1 (stomatin like 1)
- TNNI3 (troponin I3, cardiac type)
- FKBP1B (FKBP prolyl isomerase 1B)
- STOM (stomatin)
- MICU1 (mitochondrial calcium uptake 1)
- LAMP1 (lysosome associated membrane protein 1)
- GSTM2 (glutathione S-transferase mu 2)
- CAMK2D (calcium/calmodulin dependent protein kinase II delta)
- SCN1B (sodium voltage-gated channel beta subunit 1)
- MCUB (mitochondrial calcium uniporter dominant negative subunit beta)
- CALM1 (calmodulin 1)
- CALM2 (calmodulin 2)
- KCNV1 (potassium voltage-gated channel modifier subfamily V member 1)
- PACSIN3 (protein kinase C and casein kinase substrate in neurons 3)
- PRKACA (protein kinase cAMP-activated catalytic subunit alpha)
- YWHAE (tyrosine 3-monooxygenase/tryptophan 5-monooxygenase activation protein epsilon)
- KCNMB2 (potassium calcium-activated channel subfamily M regulatory beta subunit 2)
- CAV3 (caveolin 3)
- TMC7 (transmembrane channel like 7)
- ANO9 (anoctamin 9)
- RASA1 (RAS p21 protein activator 1)
- ENSA (endosulfine alpha)
- KCNK2 (potassium two pore domain channel subfamily K member 2)
